Organism: Rattus norvegicus
Source: Rat Genome Database disease ontology annotations
Evidence codes: IEP expression pattern

Genes annotated directly (2):
- Igf1 (insulin-like growth factor 1): IEP PMID:10499542
- Gh1 (growth hormone 1): IEP PMID:10499542

Disease: Osteophytes
Bony outgrowth usually found around joints and often seen in conditions such as ARTHRITIS.
Identifier: DOID:9004091
Synonyms: bone spur; bone spurs; osteophyte
Parent terms: is a exostosis
